Organism: Homo sapiens
Source: Enrichr library Jensen DISEASES
Set type: genes associated with a disease
Resource: http://diseases.jensenlab.org/

Genes (82):
ABCA4, ABHD12, ARL6, BBS2, BEST1, CA4, CDH23, CERKL, CIB2, CLRN1, CNGA1, CNGB1, CRB1, CRX, DHDDS, EYS, FAM161A, FLVCR1, FSCN2, GUCA1B, HARS1, HGSNAT, IDH3B, IFT172, IMPDH1,
IMPG2, KLHL7, LRAT, MAK, MERTK, MFRP, MT-ATP6, MYO7A, NEK2, NRL, PCARE, PCDH15, PDE6A, PDE6B, PDE6G, PDZD7, PEX7, PHYH, PNPLA6, POMGNT1, PRCD, PROM1, PRPF3, PRPF31, PRPF4,
PRPF6, PRPF8, PRPH2, PRPS1, RBP3, RDH12, RGR, RHO, RLBP1, ROM1, RP1, RP2, RP9, RPE65, RPGR, SAG, SEMA4A, SLC4A4, SLC7A14, SNRNP200, SPATA7, TOPORS, TRNT1, TTC8, TULP1,
USH1C, USH1G, USH2A, WDR19, WHRN, ZNF408, ZNF513

Set: Retinitis pigmentosa
